FAM200B (zinc finger BED-type containing 11)
Homo sapiens, ChEA3 tissue library, cervix

Content: genes co-expressed with the factor in samples of this tissue

Co-expressed genes (300):
EID2B, TTC32, ZNF708, ZNF24, ZC3H8, ZNF738, ETFBKMT, ZNF121, VTI1A, CHCHD7, RSBN1L, TMEM167A, CRYZL1, CCDC59, IFT88, LYRM2, COA5, MTHFD2L, FCHO2, CCDC82, ATG12, LSM8, EXOSC8, USP49, HAUS3,
UTP23, MYNN, FCGR1BP, TUT7, VPS36, TMEM50B, C18orf32, TBC1D7, ZMYM6, RESF1, SENP7, ZNG1E, FAM133B, CCDC81, LIN7C, CHURC1, RNF141, ZFYVE16, TRIM13, ZNF271P, CMB9-22P13.1, ZNF169, AASDH, FBXL5, CNOT2,
ZNF706, CLK1, LCMT2, CRBN, MSL3, XPNPEP3, ZNF555, USP15, DNTTIP2, RCHY1, ANKRD12, CCDC186, ZNF556, JMJD1C, C9orf72, GALNT4, RP11-745O10.4, TERB1, GPBP1, CTD-2521M24.4, LIAS, SLC25A21, XCL2, CCNH, MPPE1,
FSAF1, KIF3A, LYRM7, CCR1, LYST, SDF2, ZSCAN16, NSMAF, FAM204A, RNF170, HTR7P1, RPGRIP1L, KATNBL1, MED28, FSD1L, ZNG1B, RBM48, CD52, PHACTR1, ATP5F1E, ODR4, TANK, SDCCAG8, SMC5, LLPH,
MANSC1, DNAJB14, MRPS14, ARID4B, RSRC2, FBXW7, MRPS18C, ARHGAP15, PIGF, CHORDC1, HYPK, S100A8, OFD1, ANKRD49, PPP2R3C, TRMT10C, RP11-44F14.1, RP13-93L13.2, S100A12, MTBP, EPM2AIP1, TMEM68, CTD-2006C1.13, ARHGAP26, ANKRD28,
STX3, GPCPD1, LSM5, FGD4, GZF1, CWC25, FCGR3B, LEPROT, TRNAU1AP, COMMD3, GPN2, GMFG, SENP5, RNF149, RP11-169L17.3, DCP2, USP8, RP11-1348G14.1, ELMOD3, CLEC7A, DGKB, SRP19, WDR31, ANKRD10, CENPC,
ORMDL1, AC005480.1, ZNF620, ANAPC10, ATG3, FSD2, TMEM167B, HNF1A, PET100, SGK3, ZNF430, ING3, KCNJ2, TMEM126A, FCRL2, USF3, ETFDH, CD300A, SSBP1, UBE2W, RRN3P1, WTAP, FYB1, RNF222, AC016712.1,
TTLL7, DZIP3, SDE2, MYO9A, TPRKB, RP11-762H8.2, ZNF283, ZFP14, GTF2H2, DERL2, ZNF800, BTBD19, UBXN2B, PUS10, MRPS33, ZNF302, BKGD, PAG1, USP33, FGFR1OP2, RNPC3, UEVLD, USP45, YPEL5, FPR1,
PTPRE, MTND4P30, NEMF, ITK, SELENOF, TATDN3, UFM1, CFAP221, GCA, ATAD3C, MAP3K8, CIRSR, LAMTOR3, IGSF6, PHF11, BST1, ALOX5AP, GRM6, ARL5B, LY96, BCL2L15, RASGEF1B, TM2D1, GK5, AIF1,
CREB5, TMEM170A, HIKESHI, SFT2D3, MARCHF1, NBN, PSTK, BTF3L4, PPWD1, SCLT1, ARHGDIB, PLEK, P2RY13, HCLS1, CHD1, C9orf85, PROK2, CRIPT, TSPAN31, CEP83, CSF3R, C8orf76, LYN, EYA3, SELL,
METTL25, UNC13C, PPP5D1P, RPS18P12, GMFB, ITGAX, TMEM220, NPFFR1, XRCC4, ZNF791, GNLY, ZNF766, ZNF714, KLRB1, CCDC88A, SGTB, RP11-208P4.1, PDE4B, NHLRC3, EVI2B, CD28, TMEM154, FGF23, BMPR1B, MRPL33,
CD36, CD163, ZNF281, FGR, AL592183.1, NKAPD1, CNTRL, EFCAB12, ZNF226, MOAP1, HAMP, SMIM10L1, RP11-570L14.1, ARHGAP18, RP11-139K1.2, GSDMB, SS18L2, RBIS, CEP63, CPEB4, RIOK2, TMED5, IPCEF1, CYP4F8, PNPLA8
